GO term: platelet-derived growth factor alpha-receptor activity
Species: Danio rerio
Database: Gene Ontology annotations
Description: Combining with platelet-derived growth factor isoform PDGF-AA, PDGF-BB or PDGF-AB to initiate a change in cell activity.
Identifier: GO:0005018
Synonyms: alphaPDGF receptor activity; PDGF alpha-receptor activity
Parent terms: is a platelet-derived growth factor receptor activity
Aspect: molecular function
Evidence codes: IBA biological aspect of ancestor; IEA electronic annotation

Genes annotated directly (1):
- pdgfra (platelet-derived growth factor receptor, alpha polypeptide): enables, IEA; IBA
